Organism: Rattus norvegicus
Source: Rat Genome Database Pathway Ontology annotations
Evidence codes: IEA electronic annotation

Genes annotated directly (2):
- Nudc (nuclear distribution C, dynein complex regulator): IEA
- Plk1 (polo-like kinase 1): IEA

Pathway: M phase pathway
The series of events underlying mitosis (M phase), in turn comprised of several phases, involving nuclear division and cytokinesis and resulting in the formation of two daughter cells.
Identifier: PW:0000092
Parent terms: part of cell cycle pathway, mitotic
